Transcription factor: FOXD2 (forkhead box D2)
Species: Homo sapiens
Database: ChEA3 tissue library, prostate
Content: genes co-expressed with the factor in samples of this tissue

Co-expressed genes (300):
ANKRD34A, OR7A5, ANKRD35, FCGR1BP, GFAP, RP11-241F15.10, NUDT17, CD160, PTGES3P1, HPCAL4, VTCN1, FBXO6, TEX46, CTD-2206N4.4, ERICH3, PPIAL4A, SLC1A7, LAPTM5, UBXN10, C1orf162, AK4P1, CD2, EMBP1, PYHIN1, DDX11L9,
PHB1P12, PLA2G2C, KCNA3, GPR61, PDZK1, GBP5, ZNF683, PTPN22, SPATA21, BTBD8, PLA2G2D, CENPS-CORT, CFAP299, GBP6, GFI1, KLHDC7A, AC008759.1, LCK, RP11-108M9.5, KCNAB2, CD101, XKR8, ZNF691, CASS4, PPM1J,
CCDC17, CD58, GJA9, RBP7, CPLANE2, DENND2D, ZFP69, ADORA3, KCNA2, DRAM2, PEX11B, PODNL1, ANO7L1, RP5-1052I5.2, CYP4Z2P, BTF3L4P2, NECAP2, GJA5, FAAHP1, TEKT2, CD53, GPHRB, TLCD4-RWDD3, DYNLT4, RP11-58A11.2,
SLC19A4P, ARMH1, RP4-635E18.9, MYCL, LLNLF-173C4.2, EXTL1, TNFRSF8, TMEM167B, AC245100.1, SVBP, RPS15AP10, AK5, TMIGD3, FAM169BP, RHCE, CYB561D1, TFAP2E, LILRB5, CD52, THEMIS2, ELOCP19, GPX7, ZMYND12, GPATCH3, COLEC11,
SPAG17, TNNI3K, SPOCD1, PDIA3P1, RWDD3, IL23R, SMIM1, SPATA1, DIO1, CCL16, ANKRD13C-DT, LSM10, EXO5, DPYD, ATXN7L2, AP4B1, PLA2G5, ZSCAN20, TSSK3, C1QB, KB-1980E6.2, KTI12, CA6, ZFP69B, RAB42,
RUNX3, COL24A1, PPT1, BEST4, OSCP1, RP5-864K19.6, ATG4C, RP11-345P4.6, LDLRAD2, RP11-244H3.4, RP11-767N6.2, CZIB, TMEM35B, PLPPR4, NPPA, KIF17, STXBP3, TAL1, GLMN, SLC22A15, EFCAB7, CIROZ, AC090154.1, MCOLN2, CFAP276,
PARS2, BMP8A, HAVCR1, IFT25, DIRAS3, SMIM12, FTH1P1, HFM1, ATP6V0B, PADI2, RHBDL2, PPCS, RP11-526D8.7, C1orf174, FOXO6, C1QA, FHL3, SHISAL2A, STK40, RP11-490K7.4, KYAT3, C1QTNF12, TOE1, AGMAT, SEPTIN14,
RP4-592A1.4, INKA2, TNFRSF1B, PPIEL, CYP4Z1, HENMT1, PAFAH2, VAV3, PITHD1, MMEL1, RP11-486B10.4, TXNDC12, CTD-2349B8.1, VCAM1, AMPD2, AMIGO1, NFYC, ERMAP, AUNIP, RP4-706A16.3, GBP7, C1QC, SMAP2, FAM110D, FAM229A,
LAMTOR5, CHI3L2, TRIM45, AKR7L, CASP9, TTC22, FPGT-TNNI3K, CTRC, BEND5, DCDC2B, WRAP73, FAM167B, ZDHHC18, MDS2, MUTYH, TP73, PLA2G2F, RP4-682C21.2, SNIP1, SLC25A34, YIPF1, RSPO1, SYT6, BCL2L15, GIN1,
HMGCL, NADK, HCRTR1, MASP2, IQCC, PIGV, CH17-60O17.11, IGHVII-44-2D, GMEB1, LEPR, PPIH, ADGRB2, DFFB, CALML6, E2F2, FGF9, SLC30A2, CLCNKB, ADPRS, GBP1, GPHRA, PHTF1, CTBS, ST3GAL3, PDZK1IP1,
PTAFR, CORT, C1orf94, FRRS1, SLC66A1, ANKRD65, CC2D1B, RP11-96L14.8, NBPF13P, LEPROT, INSL5, ASIC4, AKR1D1, FUCA1, RPSAP65, TMIGD2, CFAP57, RPS4XP4, ST6GALNAC3, ACTN4P2, FPGT, TMEM39B, ZMYM6, DMRTA2, TBR1,
AC004019.10, TRIT1, MED8, WNT4, AGO4, EVA1B, TAF12, MTCO1P12, LURAP1, PANK4, ALX3, C1orf50, RP4-740C4.5, TMEM50A, AIM2, TRNAU1AP, RIMS3, FCGR1A, GIPC2, FCER1A, XKR5, ADAM3A, ZSWIM5, S1PR1, RP11-231P20.2
